Familial congenital mirror movements ORPHA:238722
Homo sapiens, Enrichr library Orphanet Augmented 2021

Set type: genes associated with a disease
Resource: http://www.orphadata.org/

Genes (104):
ACOT7, AHCY, ANKRD13B, AP1S1, ARHGAP39, ASIC1, B4GALT2, B9D1, BRME1, C2CD4C, CBARP, CBX1, CBX2, CCDC74A, CCDC74B, CCNB1, CCT7, CDC20, CDC25A, CDCA5, CDH24, CERS1, CHCHD6, CSPG5, CTXN1,
DCC, DHCR24, DHCR7, DNAAF3, DNAL4, DYNC2I2, EFNA3, EFNB3, FAM171A2, FAM187A, FBXW9, FGD1, FJX1, GPRIN1, HES6, HMGB3, IGSF3, JPT2, KDM4D, KIF20A, KIF2C, KIF4A, KIF7, LMNB2, MCM2,
MCM4, MDK, MEX3A, MEX3D, MYL6B, NAT14, NCS1, NT5DC2, NTN1, PAFAH1B3, PAQR4, PBK, PCGF2, PHGDH, PIERCE1, PIMREG, PKMYT1, PLK1, POC1A, PPFIA3, PPP2R1A, PRMT1, PSRC1, PYCR1, RAC3,
RAD51, RCOR2, RUVBL2, SAE1, SCD, SEZ6L2, SIX5, SMIM45, SPINDOC, SQLE, STMN1, TEDC2, TLCD3A, TMEFF1, TMEM198, TMEM9, TMSB15A, TUBA1B, TUBB, TUBB2B, TUBB3, TUBG1, UBE2T, USP22, VPS37D,
YWHAE, YWHAQ, ZBTB12, ZNF887P
